Organism: Xenopus tropicalis
Source: Xenbase phenotype annotations

Genes whose perturbation gives this phenotype (3):
- wnt8a (Wnt family member 8A): morpholino injection PMID:17112317
- fgfr4 (fibroblast growth factor receptor 4): CRISPR PMID:30564136
- vegt (vegt protein): morpholino injection PMID:17112317

Phenotype: abnormal alimentary system morphology
Any unspecified morphological anomaly of the alimentary system, such as, for example, abnormal shape or colour.
Identifier: XPO:0101784
Synonyms: abnormal morphology of alimentary system
